synaptic transmission, cholinergic
Bos taurus, Gene Ontology annotations

The vesicular release of acetylcholine from a presynapse, across a chemical synapse, the subsequent activation of dopamine receptors at the postsynapse of a target cell (neuron, muscle, or secretory cell) and the effects of this activation on the postsynaptic membrane potential and ionic composition of the postsynaptic cytosol. This process encompasses both spontaneous and evoked release of neurotransmitter and all parts of synaptic vesicle exocytosis. Evoked transmission starts with the arrival of an action potential at the presynapse.

Identifier: GO:0007271
Synonyms: cholinergic synaptic transmission
Parent terms: is a chemical synaptic transmission
Aspect: biological process
Evidence codes: IBA biological aspect of ancestor; IEA electronic annotation; ISS sequence or structural similarity

Genes annotated directly (5):
- ANXA9 (annexin A9): involved in, IEA
- CHRNA4 (cholinergic receptor nicotinic alpha 4 subunit): involved in, IBA; IEA
- CHRNA7 (cholinergic receptor, nicotinic, alpha 7): involved in, ISS; IBA
- CHRNB1 (cholinergic receptor nicotinic beta 1 subunit): involved in, ISS; IBA
- CHRNB2 (cholinergic receptor nicotinic beta 2 subunit): involved in, IEA

Genes annotated directly: involved in, IBA (13):
CHRNA1, RIC3, CHRNA3, CHRNB4, CHRNA2, CHRNB3, RAPSN, CHRNG, CHRNE, CHRNA5, CHRNA10, CHRND, CHRNA6
